Organism: Homo sapiens
Source: Human Phenotype Ontology gene annotations

Genes with this phenotype in their diseases (1):
- HYAL1 (hyaluronidase 1): mucopolysaccharidosis type 9 (OMIM:601492, 1/1)

Phenotype: Periarticular soft-tissue mass
A lump detected in the region that surrounds a joint. In this context, mass is a general term for a lump or growth that may be caused by the abnormal growth of cells, a cyst, hormonal changes, or an immune reaction.
Identifier: HP:0020127
Parent terms: is a Abnormal joint morphology
